# AKNA (AT-hook transcription factor)

Organism: Homo sapiens
Source: ChEA3 tissue library, colon
Content: genes co-expressed with the factor in samples of this tissue

Co-expressed genes (300):
IKZF1, ARHGAP30, ITGAL, HCLS1, PLCB2, PARVG, P2RY8, PRKCB, VAV1, MYO1G, ACAP1, ARHGAP45, SASH3, DOCK2, PIK3R5, SEMA4D, DOCK8, LAPTM5, ARHGDIB, CD37, FMNL1, CD48, PIK3CD, FYB1, TRAF3IP3,
FCMR, ARHGEF1, RASAL3, MOB3A, CORO1A, PTPRC, TBC1D10C, GPSM3, LSP1, APBB1IP, RASGRP2, WIPF1, LCP1, EVL, BIN2, PSTPIP1, STK10, WAS, CD53, FGD3, INPP5D, RIPOR2, ARHGAP9, FAM78A, ARHGAP25,
NLRP1, LCK, JAK3, RASSF5, TMC8, CDC42SE1, CD6, PTPN6, CD40LG, CLEC2D, RCSD1, CYTH4, KCNAB2, NLRC3, LINGO3, ITGB7, SEPTIN1, BTK, EVI2B, TRAT1, IPCEF1, TRBC2, LAT2, RIN3, IL2RB,
S1PR4, VSIR, TRBV7-9, FGR, MAP4K1, THEMIS2, C11orf21, DEF6, EVI2A, ARHGAP4, C16orf54, SSH2, TRBC1, BTN3A1, ITGB2, SIPA1, ADAM8, NCF1B, TRAC, LTB, CCR7, RNF166, ARRB2, HLA-E, PPM1M,
LAT, MYO1F, NCF1C, RAC2, PREX1, ATG16L2, SLA, PTK2B, HVCN1, GPR171, TSPAN32, SLAMF6, CERKL, ICAM3, ITGAM, ITGAX, CX3CR1, ABTB1, IL16, RUNX3, HCK, ADCY7, RGS19, LRCH4, OSCAR,
CELF2, RASGRP4, LIMD2, STAT5A, TRAV12-1, RGS14, TRBV4-1, TCF7, CFP, CARD11, SPI1, ARAP1, ANKRD13D, SAP25, JAML, HLA-C, SELL, HRH2, RP11-1094M14.8, DOK2, IL10RA, ADGRE5, ALOX5, CSK, ARMH1,
DENND4B, GIMAP7, LRRC25, TRAV21, SP110, NCKAP1L, GAB3, TRAV8-1, GZMM, PRAM1, DPEP2, PTPRCAP, BCL11B, LILRA1, MRTFA, NFAM1, RAB37, NCF2, CORO7, TRAV8-4, TRBV6-6, TMEM71, ARHGEF6, PIK3IP1, TRAV14DV4,
P2RY13, HLA-A, SELPLG, LILRA2, LRRK2, FUT7, UCP2, TRGC1, LY86, PSD4, YPEL3, RASSF2, TESPA1, CBFA2T3, CD3D, GRK2, TTC24, IGHD, CXorf65, CARMIL2, RGS18, NCF1, TAGAP, GRAP2, MAL,
CD79B, BTLA, SIGLEC5, PLXNC1, TMC6, CLEC7A, TRGC2, FGD2, CLEC12A, LST1, SIGLEC9, KLRK1, CD300A, R3HDM4, ETS1, GMFG, FCRL3, LYN, HLA-DOB, ZNF671, GIMAP4, CD300LB, DENND3, LILRB2, TLR8,
TRGV10, STAT5B, TNFRSF1B, NME8, FRAT1, PILRA, FCRL1, CD8A, ITK, CD3E, CRIP3, IL17RA, CD2, HLA-B, TRAV5, GLT1D1, TREML2, AGER, TRAV12-2, SNX20, MNDA, FCER2, PTCRA, HK3, RASGRP1,
CYBC1, LILRB3, LILRA6, TBX21, MATK, GPR18, BTN3A3, DOK3, GIMAP1-GIMAP5, IRF5, NLRC5, OLIG1, SUSD3, NOD2, SIRPB1, KLRF1, SIRPB2, ZNF467, SLC46A2, MSL3, RP11-564A8.8, C19orf38, FES, SH2D1B, TYK2,
MLC1, TRDC, NFE2, FCGR3A, SP140, HSH2D, ADGRE3, CCM2, TLR6, ZAP70, CD7, CTSW, DENND1C, TRBV21-1, ADORA2A, ZNF831, CLEC4A, TRBV6-1, SIGLEC14, CCR9, FCN1, CYBB, NBEAL2, FCRL6, ADGRG5
